GO term: trans-Golgi network membrane
Species: Mus musculus
Database: Gene Ontology annotations
Description: The lipid bilayer surrounding any of the compartments that make up the trans-Golgi network.
Identifier: GO:0032588
Synonyms: trans Golgi network membrane
Parent terms: is a organelle membrane; part of trans-Golgi network
Child terms with annotated genes: cytoplasmic side of trans-Golgi network membrane (3)
Aspect: cellular component
Evidence codes: IBA biological aspect of ancestor; IDA direct assay; IEA electronic annotation; ISO sequence orthology; ISS sequence or structural similarity; NAS non-traceable author statement

Genes annotated directly (38):
- Aftph (aftiphilin): is active in, IBA | located in, IEA
- Ap1b1 (adaptor protein complex AP-1, beta 1 subunit): located in, NAS PMID:15377783; NAS PMID:27057418
- Ap1g1 (adaptor protein complex AP-1, gamma 1 subunit): located in, NAS PMID:15377783; NAS PMID:27057418
- Ap1m1 (adaptor-related protein complex AP-1, mu subunit 1): located in, NAS PMID:15377783
- Ap1m2 (adaptor protein complex AP-1, mu 2 subunit): located in, NAS PMID:27057418
- Ap1s1 (adaptor protein complex AP-1, sigma 1): located in, NAS PMID:15377783; NAS PMID:27057418
- Ap1s2 (adaptor-related protein complex 1, sigma 2 subunit): located in, NAS PMID:15377783
- Ap1s3 (adaptor-related protein complex AP-1, sigma 3): located in, NAS PMID:15377783
- Asap1 (ArfGAP with SH3 domain, ankyrin repeat and PH domain1): is active in, IBA | located in, ISS; ISO
- Atp2c2 (ATPase, Ca++ transporting, type 2C, member 2): located in, IDA PMID:15677451
- Atp7a (ATPase, copper transporting, alpha polypeptide): is active in, IEA; ISO | located in, IDA PMID:18650808; IDA PMID:27337370; ISO; IEA
- AU040320 (expressed sequence AU040320): located in, IEA
- Baiap3 (BAI1-associated protein 3): is active in, IBA | located in, ISS; IEA; ISO
- Bok (BCL2-related ovarian killer): located in, IDA PMID:23429263
- Bpnt2 (3'(2'), 5'-bisphosphate nucleotidase 2): located in, IDA PMID:18695242
- Cabp7 (calcium binding protein 7): is active in, IBA | located in, IDA PMID:19338761; ISO; IEA
- Caln1 (calneuron 1): is active in, IBA | located in, IDA PMID:19338761; ISO; IEA
- Cd2ap (CD2-associated protein): is active in, IDA PMID:26546360
- Clba1 (clathrin binding box of aftiphilin containing 1): is active in, IBA | located in, IEA
- Cptp (ceramide-1-phosphate transfer protein): is active in, ISO
- Cracr2a (calcium release activated channel regulator 2A): located in, ISO; ISS
- Fcmr (Fc fragment of IgM receptor): located in, IDA PMID:28135254; ISS; ISO
- Gnas (GNAS complex locus): located in, ISO
- Hid1 (HID1 domain containing): located in, ISS; ISO; IEA
- Kif13a (kinesin family member 13A): located in, IDA PMID:11106728
- Marchf1 (membrane associated ring-CH-type finger 1): located in, IDA PMID:19880452
- Mmp24 (matrix metallopeptidase 24): located in, IDA PMID:14990567
- Myo1b (myosin IB): colocalizes with, IEA; ISO
- Nlrp3 (NLR family, pyrin domain containing 3): is active in, ISO
- Nsg1 (neuron specific gene family member 1): located in, ISS; ISO; IEA
- Pld4 (phospholipase D family member 4): located in, IDA PMID:21085684
- Rab11fip3 (RAB11 family interacting protein 3 (class II)): is active in, ISO | located in, ISS; IEA; ISO
- Rab31 (RAB31, member RAS oncogene family): is active in, IBA | located in, ISS; IEA; ISO
- Scamp2 (secretory carrier membrane protein 2): is active in, IBA | located in, ISS; IEA; ISO
- Sting1 (stimulator of interferon response cGAMP interactor 1): is active in, ISS; IEA; ISO
- Stx6 (syntaxin 6): located in, IDA PMID:19338761; ISO; IEA
- Tepsin (TEPSIN, adaptor related protein complex 4 accessory protein): is active in, IBA | located in, ISO
- Tmem79 (transmembrane protein 79): is active in, IBA | located in, IDA PMID:24060273

Genes annotated directly: located in, ISS; ISO (5):
Vps13b Llgl1 Nsg2 Slc30a5 Stx11

Genes annotated directly: located in, ISS; IEA; ISO (10):
Atp7b, Atp9a, Clip3, Fut9, Lgr5, Ndst1, Rab11a, Slc30a6, St3gal1, Tmem165

Genes annotated directly: is active in, IBA | located in, IEA; ISO (4):
- Arfip2 (ARF interacting protein 2)
- Slc9a8 (solute carrier family 9 (sodium/hydrogen exchanger), member 8)
- Arfip1 (ARF interacting protein 1)
- Scamp5 (secretory carrier membrane protein 5)

Genes annotated directly: is active in, IBA (5):
Scamp4, Slc66a2, Scamp1, Pick1, Scamp3

Complexes and other annotated entities (4):
- Endothelial AP-1 Adaptor complex, sigma1a variant: located in, NAS PMID:27057418
- Ubiquitous AP-1 Adaptor complex, sigma1a variant: located in, NAS PMID:15377783
- Ubiquitous AP-1 Adaptor complex, sigma1b variant: located in, NAS PMID:15377783
- Ubiquitous AP-1 Adaptor complex, sigma1c variant: located in, NAS PMID:15377783

Further genes annotated to more specific terms (3):
Cerk Arf1 Pi4kb
